Asbolus verrucosus: curated Gene Ontology annotations
Source: UniProt-GOA
Evidence codes: IDA direct assay

2',3'-cyclic GMP-AMP synthase activity (molecular function, GO:0061501)
- cGLR (Cyclic GMP-AMP synthase-like receptor): enables, IDA PMID:37379839

double-stranded DNA binding (molecular function, GO:0003690)
- cGLR: enables, IDA PMID:37379839
